RNA repair
Mus musculus, Gene Ontology annotations

Any process that results in the repair of damaged RNA.

Identifier: GO:0042245
Parent terms: is a RNA metabolic process
Aspect: biological process
Evidence codes: IBA biological aspect of ancestor; IDA direct assay; IEA electronic annotation; ISO sequence orthology

Genes annotated directly (1):
- Fto (FTO alpha-ketoglutarate dependent dioxygenase): involved in, IDA PMID:18775698; IEA; IBA; ISO
